fatty acid beta-oxidation using acyl-CoA oxidase
Candida albicans SC5314, Gene Ontology annotations

A fatty acid beta-oxidation pathway in which the initial step, which converts an acyl-CoA to a trans-2-enoyl-CoA, is catalyzed by acyl-CoA oxidase; the electrons removed by oxidation pass directly to oxygen and produce hydrogen peroxide, which is cleaved by peroxisomal catalases. Fatty acid beta-oxidation begins with the addition of coenzyme A to a fatty acid, and ends when only two or three carbons remain (as acetyl-CoA or propionyl-CoA respectively).

Identifier: GO:0033540
Parent terms: is a fatty acid beta-oxidation
Aspect: biological process
Evidence codes: IBA biological aspect of ancestor

Genes annotated directly (3):
- POX1 (Pox1p): involved in, IBA
- POX1-3 (acyl-CoA oxidase): involved in, IBA
- PXP2 (Pxp2p): involved in, IBA
